# PMC9288051-13046 2022 2428 MOESM4 ESM.xlsx-Super Enhancers In AML1-OVERLAP GENES RUNX1

Organism: Homo sapiens
Source: Enrichr library Rummagene transcription factors
Set type: gene sets mined from supplementary tables of open-access papers
Resource: https://rummagene.com/

Genes (123):
- ACSF3 (acyl-CoA synthetase family member 3)
- ACTB (actin beta)
- ACTG1 (actin gamma 1)
- ADCY7 (adenylate cyclase 7)
- AKNA (AT-hook transcription factor)
- ANP32A (acidic nuclear phosphoprotein 32 family member A)
- ANP32B (acidic nuclear phosphoprotein 32 family member B)
- ANP32CP (acidic nuclear phosphoprotein 32 family member C, pseudogene)
- APOLD1 (apolipoprotein L domain containing 1)
- ARHGAP22 (Rho GTPase activating protein 22)
- ARID1A (AT-rich interaction domain 1A)
- ARID3A (AT-rich interaction domain 3A)
- BAZ1A (bromodomain adjacent to zinc finger domain 1A)
- BCL11A (BCL11 transcription factor A)
- BCL3 (BCL3 transcription coactivator)
- BCL7A (BAF chromatin remodeling complex subunit BCL7A)
- BCOR (BCL6 corepressor)
- CCDC97 (coiled-coil domain containing 97)
- CDK6 (cyclin dependent kinase 6)
- CERK (ceramide kinase)
- CPT1A (carnitine palmitoyltransferase 1A)
- CSNK1G2 (casein kinase 1 gamma 2)
- CTBP2 (C-terminal binding protein 2)
- CTDSP2 (CTD small phosphatase 2)
- CTSD (cathepsin D)
- CXXC5 (CXXC finger protein 5)
- DAZAP1 (DAZ associated protein 1)
- DNAAF2 (dynein axonemal assembly factor 2)
- DNAJB12 (DnaJ heat shock protein family (Hsp40) member B12)
- DNAJB6 (DnaJ heat shock protein family (Hsp40) member B6)
- DNMT3A (DNA methyltransferase 3 alpha)
- DOT1L (DOT1 like histone lysine methyltransferase)
- EGFL7 (EGF like domain multiple 7)
- EGLN1 (egl-9 family hypoxia inducible factor 1)
- FAM78A (family with sequence similarity 78 member A)
- FBRSL1 (fibrosin like 1)
- FBXL20 (F-box and leucine rich repeat protein 20)
- FLNA (filamin A)
- FMNL1 (formin like 1)
- FOXP1 (forkhead box P1)
- FRMD8 (FERM domain containing 8)
- FRMD8P1 (FERM domain containing 8 pseudogene 1)
- GAD1 (glutamate decarboxylase 1)
- GATD3 (glutamine amidotransferase class 1 domain containing 3)
- GFI1 (growth factor independent 1 transcriptional repressor)
- GFI1B (growth factor independent 1B transcriptional repressor)
- GNAI2 (G protein subunit alpha i2)
- GNAS (GNAS complex locus)
- GPBP1 (GC-rich promoter binding protein 1)
- GPR132 (G protein-coupled receptor 132)
- GRAMD4 (GRAM domain containing 4)
- GRK2 (G protein-coupled receptor kinase 2)
- GSE1 (Gse1 coiled-coil protein)
- HIVEP2 (HIVEP zinc finger 2)
- HSPG2 (heparan sulfate proteoglycan 2)
- IFT140 (intraflagellar transport 140)
- IGF2BP3 (insulin like growth factor 2 mRNA binding protein 3)
- IQSEC1 (IQ motif and Sec7 domain ArfGEF 1)
- IRX1 (iroquois homeobox 1)
- IRX3 (iroquois homeobox 3)
- ITGB2 (integrin subunit beta 2)
- ITPKB (inositol-trisphosphate 3-kinase B)
- KDM6B (lysine demethylase 6B)
- LSP1 (lymphocyte specific protein 1)
- MACF1 (microtubule actin crosslinking factor 1)
- MAML3 (mastermind like transcriptional coactivator 3)
- MAMLD1 (mastermind like domain containing 1)
- MAP3K1 (mitogen-activated protein kinase kinase kinase 1)
- MAPK8IP3 (mitogen-activated protein kinase 8 interacting protein 3)
- MED29 (mediator complex subunit 29)
- MEIS2 (Meis homeobox 2)
- MEX3B (mex-3 RNA binding family member B)
- MIDN (midnolin)
- MKNK2 (MAPK interacting serine/threonine kinase 2)
- MNT (MAX network transcriptional repressor)
- MYB (MYB proto-oncogene, transcription factor)
- NBDY (negative regulator of P-body association)
- NCOR2 (nuclear receptor corepressor 2)
- NFATC1 (nuclear factor of activated T cells 1)
- NFIX (nuclear factor I X)
- NRROS (negative regulator of reactive oxygen species)
- OAZ1 (ornithine decarboxylase antizyme 1)
- PHF12 (PHD finger protein 12)
- PHF2 (PHD finger protein 2)
- PIEZO1 (piezo type mechanosensitive ion channel component 1 (Er blood group))
- PLXNC1 (plexin C1)
- PLXND1 (plexin D1)
- PPP1R9B (protein phosphatase 1 regulatory subunit 9B)
- PRDM16 (PR/SET domain 16)
- PTBP1 (polypyrimidine tract binding protein 1)
- PTMA (prothymosin alpha)
- PTPN6 (protein tyrosine phosphatase non-receptor type 6)
- RAI1 (retinoic acid induced 1)
- RALGDS (ral guanine nucleotide dissociation stimulator)
- RBM38 (RNA binding motif protein 38)
- RFX1 (regulatory factor X1)
- RIN3 (Ras and Rab interactor 3)
- RNF220 (ring finger protein 220)
- RNPEPL1 (arginyl aminopeptidase like 1)
- RUNX1 (RUNX family transcription factor 1)
- SH2B3 (SH2B adaptor protein 3)
- SH3BP2 (SH3 domain binding protein 2)
- SKIDA1 (SKI/DACH domain containing 1)
- SLC45A4 (solute carrier family 45 member 4)
- SMARCA2 (SWI/SNF related BAF chromatin remodeling complex subunit ATPase 2)
- SOBP (sine oculis binding protein homolog)
- SOX4 (SRY-box transcription factor 4)
- SPI1 (Spi-1 proto-oncogene)
- SQSTM1 (sequestosome 1)
- SSBP4 (single stranded DNA binding protein 4)
- STK11 (serine/threonine kinase 11)
- TAL1 (TAL bHLH transcription factor 1, erythroid differentiation factor)
- TRABD (TraB domain containing)
- TSC22D2 (TSC22 domain family member 2)
- TTYH3 (tweety family member 3)
- UBTF (upstream binding transcription factor)
- VASP (vasodilator stimulated phosphoprotein)
- ZBED4 (zinc finger BED-type containing 4)
- ZBTB7B (zinc finger and BTB domain containing 7B)
- ZC3H4 (zinc finger CCCH-type containing 4)
- ZEB2 (zinc finger E-box binding homeobox 2)
- ZMIZ1 (zinc finger MIZ-type containing 1)
- ZNF521 (zinc finger protein 521)

Study: PMC9288051
